Set: Fetishism
Species: Homo sapiens
Database: Harmonizome dataset DISEASES Text-mining Gene-Disease Association Evidence Scores 2025
Set type: disease
Association: gene-disease associations from automated text-mining of biomedical literature
Measurement: association by text-mining

Genes (18):
- OXT (oxytocin/neurophysin I prepropeptide)
- NR5A2 (nuclear receptor subfamily 5 group A member 2)
- MED29 (mediator complex subunit 29)
- RSPH1 (radial spoke head component 1)
- MLPH (melanophilin)
- HRC (histidine rich calcium binding protein)
- MLX (MAX dimerization protein MLX)
- ETV7 (ETS variant transcription factor 7)
- MAOA (monoamine oxidase A)
- SCARA3 (scavenger receptor class A member 3)
- MAOB (monoamine oxidase B)
- GNRH1 (gonadotropin releasing hormone 1)
- SELENOK (selenoprotein K)
- DHRS9 (dehydrogenase/reductase 9)
- SLC25A3 (solute carrier family 25 member 3)
- HTR2C (5-hydroxytryptamine receptor 2C)
- OSTF1 (osteoclast stimulating factor 1)
- TRIM17 (tripartite motif containing 17)
